response to DNA damage checkpoint signaling
Arabidopsis thaliana, Gene Ontology annotations

A process that occurs in response to signals generated as a result of DNA damage checkpoint signaling.

Identifier: GO:0072423
Synonyms: DNA damage checkpoint effector process; response to signal involved in DNA damage checkpoint
Parent terms: is a response to DNA integrity checkpoint signaling
Aspect: biological process
Evidence codes: IEA electronic annotation

Genes annotated directly (1):
- TSK (tetratricopeptide repeat (TPR)-containing protein): involved in, IEA
